positive regulation of protein catabolic process
Homo sapiens, miEAA, miRPathDB GO Biological process mature

microRNAs (19):
hsa-miR-199a-5p, hsa-miR-27a-3p, hsa-miR-152-3p, hsa-miR-6797-3p, hsa-miR-21-5p, hsa-miR-1180-3p, hsa-miR-155-5p, hsa-miR-92a-3p, hsa-miR-153-3p, hsa-miR-126-3p, hsa-let-7b-5p, hsa-miR-196b-5p, hsa-miR-205-5p, hsa-miR-222-3p, hsa-miR-182-5p, hsa-miR-29b-3p, hsa-miR-29a-3p, hsa-miR-183-5p, hsa-miR-6076
